Compound: BREXANOLONE
Species: Homo sapiens
Database: DGIdb

Targets (16):
- GABRB3 (gamma-aminobutyric acid type A receptor subunit beta3): positive modulator; ChEMBL
- GABRG2 (gamma-aminobutyric acid type A receptor subunit gamma2): positive modulator; ChEMBL, TTD
- GABRA2 (gamma-aminobutyric acid type A receptor subunit alpha2): modulator, positive modulator; ChEMBL, GuideToPharmacology
- GABRB2 (gamma-aminobutyric acid type A receptor subunit beta2): positive modulator; ChEMBL, TTD
- GABRA1 (gamma-aminobutyric acid type A receptor subunit alpha1): modulator, positive modulator; ChEMBL, GuideToPharmacology, TTD
- GABRE (gamma-aminobutyric acid type A receptor subunit epsilon): positive modulator; ChEMBL
- GABRA4 (gamma-aminobutyric acid type A receptor subunit alpha4): modulator, positive modulator; ChEMBL, GuideToPharmacology
- GABRG1 (gamma-aminobutyric acid type A receptor subunit gamma1): positive modulator; ChEMBL
- GABRA5 (gamma-aminobutyric acid type A receptor subunit alpha5): modulator, positive modulator; ChEMBL, GuideToPharmacology
- GABRQ (gamma-aminobutyric acid type A receptor subunit theta): positive modulator; ChEMBL
- GABRG3 (gamma-aminobutyric acid type A receptor subunit gamma3): positive modulator; ChEMBL, TTD
- GABRP (gamma-aminobutyric acid type A receptor subunit pi): positive modulator; ChEMBL
- GABRA6 (gamma-aminobutyric acid type A receptor subunit alpha6): modulator, positive modulator; ChEMBL, GuideToPharmacology
- GABRB1 (gamma-aminobutyric acid type A receptor subunit beta1): positive modulator; ChEMBL
- GABRA3 (gamma-aminobutyric acid type A receptor subunit alpha3): modulator, positive modulator; ChEMBL, GuideToPharmacology
- GABRD (gamma-aminobutyric acid type A receptor subunit delta): positive modulator; ChEMBL, TTD
